Gene list: GOBP_MAINTENANCE_OF_SYNAPSE_STRUCTURE
Species: Homo sapiens
Database: MSigDB 2026.2.Hs, GO biological process
Description: maintenance of synapse structure
Exact source: GO:0099558

Members (38):
- C1QTNF3 (C1q and TNF related 3)
- DLG3 (discs large MAGUK scaffold protein 3)
- CBLN1 (cerebellin 1 precursor)
- C1QL3 (complement C1q like 3)
- DLG4 (discs large MAGUK scaffold protein 4)
- C1QL4 (complement C1q like 4)
- BSN (bassoon presynaptic cytomatrix protein)
- OPHN1 (oligophrenin 1)
- PLXNA4 (plexin A4)
- ARF6 (ARF GTPase 6)
- RIMS2 (regulating synaptic membrane exocytosis 2)
- SDF4 (stromal cell derived factor 4)
- RIMS3 (regulating synaptic membrane exocytosis 3)
- CBLN4 (cerebellin 4 precursor)
- PPFIA2 (PPFI scaffold protein A2)
- DCTN1 (dynactin subunit 1)
- SHANK1 (SH3 and multiple ankyrin repeat domains 1)
- C1QL1 (complement C1q like 1)
- ITGB3 (integrin subunit beta 3)
- DLG2 (discs large MAGUK scaffold protein 2)
- GIT1 (GIT ArfGAP 1)
- SORT1 (sortilin 1)
- CBLN2 (cerebellin 2 precursor)
- GRN (granulin precursor)
- CADM1 (cell adhesion molecule 1)
- RIMS1 (regulating synaptic membrane exocytosis 1)
- ERC1 (ELKS/RAB6-interacting/CAST family member 1)
- RAPSN (receptor associated protein of the synapse)
- CSMD2 (CUB and Sushi multiple domains 2)
- C1QL2 (complement C1q like 2)
- APPL1 (adaptor protein, phosphotyrosine interacting with PH domain and leucine zipper 1)
- SYNGAP1 (synaptic Ras GTPase activating protein 1)
- TANC2 (tetratricopeptide repeat, ankyrin repeat and coiled-coil containing 2)
- CBLN3 (cerebellin 3 precursor)
- ERC2 (ELKS/RAB6-interacting/CAST family member 2)
- DLG1 (discs large MAGUK scaffold protein 1)
- PRICKLE1 (prickle planar cell polarity protein 1)
- PCLO (piccolo presynaptic cytomatrix protein)
